# Ppd8 neuroblast

Organism: Drosophila melanogaster
Source: Alliance of Genome Resources curated wild-type expression

Neuroblast 8 of the dorsal posterior protocerebrum.

Genes expressed here (1):
- tll (tailless): (embryonic stage 10, in situ reporter) PMID:12835380

Identifier: FBbt:00005934
Parent terms: is a dorsal posterior protocerebral neuroblast
